GO term: oxo-acid-lyase activity
Species: Gallus gallus
Database: Gene Ontology annotations
Description: Catalysis of the cleavage of a C-C bond by other means than by hydrolysis or oxidation, of a 3-hydroxy acid.
Identifier: GO:0016833
Synonyms: oxo-acid lyase activity; oxoacid lyase activity
Parent terms: is a carbon-carbon lyase activity
Child terms with annotated genes: hydroxymethylglutaryl-CoA lyase activity (2); (R,S)-4-hydroxy-2-oxoglutarate aldolase activity (1); N-acetylneuraminate lyase activity (1); (S)-citramalyl-CoA lyase activity (1); tRNA-4-demethylwyosine synthase activity (1)
Aspect: molecular function
Evidence codes: IEA electronic annotation

Genes annotated directly (2):
- HMGCL (3-hydroxymethyl-3-methylglutaryl-CoA lyase): enables, IEA
- HMGCLL1 (3-hydroxy-3-methylglutaryl-CoA lyase like 1): enables, IEA

Further genes annotated to more specific terms (4):
A0A8V0XPS2, HOGA1, NPL, TYW1
